Relations of Homo sapiens TSPAN8 in MSigDB transcription factor motif sets, through Pathway Commons

TSPAN8 has its expression controlled by ATP12A; FOXA2; FOXD1; FOXF2; NR3C1; TCF3; VSX1; ZEB1.